cardiac ventricle morphogenesis
Danio rerio, Gene Ontology annotations

The process in which the cardiac ventricle is generated and organized. A cardiac ventricle receives blood from a cardiac atrium and pumps it out of the heart.

Identifier: GO:0003208
Parent terms: is a cardiac chamber morphogenesis; part of cardiac ventricle development
Child terms with annotated genes: cardiac ventricle formation (2); cardiac left ventricle morphogenesis (2); ventricular cardiac muscle tissue morphogenesis (4)
Aspect: biological process
Evidence codes: IMP mutant phenotype

Genes annotated directly (5):
- arnt2 (aryl hydrocarbon receptor nuclear translocator 2): acts upstream of or within, IMP PMID:19374551
- fgf8a (fibroblast growth factor 8a): acts upstream of or within, IMP PMID:10603341
- fhl1a (four and a half LIM domains 1a): acts upstream of or within, IMP PMID:23438903
- hace1 (HECT domain and ankyrin repeat containing E3 ubiquitin protein ligase 1): acts upstream of or within, IMP PMID:29024245
- ltbp3 (latent transforming growth factor beta binding protein 3): acts upstream of or within, IMP PMID:21623370

Further genes annotated to more specific terms (5):
- klf2a (KLF transcription factor 2a)
- mstnb (myostatin b)
- mybpc3 (myosin binding protein C3)
- rbfox2 (RNA binding fox-1 homolog 2)
- tbx5a (T-box transcription factor 5a)
